# Abnormal Posterior Semicircular Canal Morphology MP:0002858

Organism: Mus musculus
Source: Enrichr library MGI Mammalian Phenotype Level 4 2024
Set type: genes associated with a phenotype
Resource: http://www.informatics.jax.org/

Genes (11):
Chd7 Eya1 H13 Hmx3 Igf1r Jag1 Tbx1 Psph Shh Slc25a13 Zeb1
